Organism: Mus musculus
Source: miEAA, GO Annotations indirect mature

microRNAs (9):
- mmu-miR-3112-5p
- mmu-miR-362-5p
- mmu-miR-340-5p
- mmu-miR-669o-3p
- mmu-miR-219a-5p
- mmu-miR-376b-3p
- mmu-miR-669a-3-3p
- mmu-miR-26a-5p
- mmu-miR-669a-3p

microRNA set: ESCRT III complex (GO:0000815)
